GO term: histone H3K9me/H3K9me2 demethylase activity
Species: Xenopus tropicalis
Database: Gene Ontology annotations
Description: Catalysis of the removal of a methyl group from a di or a monomethyl-lysine residue at position 9 of the histone H3 protein. This is a dioxygenase reaction that is dependent on Fe(II) and 2-oxoglutarate.
Identifier: GO:0140683
Synonyms: histone H3-di/monomethyl-lysine-9 demethylase activity
Parent terms: is a 2-oxoglutarate-dependent dioxygenase activity; is a histone H3K9 demethylase activity
Aspect: molecular function
Evidence codes: IEA electronic annotation; ISS sequence or structural similarity

Genes annotated directly (3):
- kdm3b (lysine (K)-specific demethylase 3B): enables, IEA
- kdm7a (lysine (K)-specific demethylase 7A): enables, ISS
- kdm3a (lysine (K)-specific demethylase 3A): enables, IEA
